Organism: Homo sapiens
Source: Harmonizome dataset DisGeNET Gene-Disease Associations
Set type: disease
Association: gene-disease associations curated from genetic association studies
Measurement: genetic association by data aggregation from genome-wide association and other genetic association studies

Genes (8):
- SLC5A3 (solute carrier family 5 member 3)
- MTOR (mechanistic target of rapamycin kinase)
- TRPV1 (transient receptor potential cation channel subfamily V member 1)
- UNC80 (unc-80 subunit of NALCN channel complex)
- REM1 (RRAD and GEM like GTPase 1)
- PHOX2B (paired like homeobox 2B)
- BDNF (brain derived neurotrophic factor)
- PLCB4 (phospholipase C beta 4)

Set: Central Apnea
Apnea resulting from depression of the respiratory centers in the medulla oblongata. There is a lack of respiratory effort rather than obstruction of airflow. (Human Phenotype Ontology, HP_0002871)
Link: https://www.disgenet.org/browser/0/1/0/C3887548
